TG(20:1(11Z)/22:5(4Z,7Z,10Z,13Z,16Z)/18:4(6Z,9Z,12Z,15Z))
Homo sapiens, Harmonizome dataset HMDB Metabolites of Enzymes

Link: http://www.hmdb.ca/metabolites/HMDB50731
Set type: metabolite
Association: protein-metabolite associations by manual literature curation
Measurement: association by literature curation

Genes (34):
APOA1, APOA4, APOA5, APOB, APOC3, APOE, CD36, CEL, CES1, CETP, CPT1A, CPT1B, CPT2, DGAT1, DGAT2, LIPA, LIPC, LIPE, LIPF, LIPG, LPL, MGLL, MOGAT1, MOGAT2, MOGAT3,
MTTP, P4HB, PLB1, PNLIP, PNLIPRP1, PNLIPRP2, PNPLA3, PNPLA4, SLC27A1
